# peptidoglycan binding (GO:0042834)

Organism: Rattus norvegicus
Source: miEAA, GO Annotations indirect mature

microRNAs (2):
rno-miR-144-3p, rno-miR-344b-1-3p
